Disease: Martsolf Syndrome
Species: Rattus norvegicus
Database: Rat Genome Database disease ontology annotations
Identifier: DOID:9006949
Synonyms: cataract-intellectual disability-hypogonadism syndrome; cataract-mental retardation-hypogonadism
Parent terms: is a autosomal recessive disease; is a syndromic intellectual disability; is a hypogonadism; is a syndrome; is a cataract
Child terms with annotated genes: Martsolf syndrome 1 (7); Martsolf Syndrome 2 (1)
Evidence codes: ISO sequence orthology

Genes annotated directly (1):
- Rab3gap2 (RAB3 GTPase activating non-catalytic protein subunit 2): ISO from CTD; ISO from ClinVar PMID:16199547

Further genes annotated to more specific terms (7):
- Arhgap5 (Rho GTPase activating protein 5)
- Arhgap35 (Rho GTPase activating protein 35)
- Igsf10 (immunoglobulin superfamily, member 10)
- Tubb3 (tubulin, beta 3 class III)
- Fgfr1 (Fibroblast growth factor receptor 1)
- Klb (klotho beta)
- Rab3gap1 (RAB3 GTPase activating protein catalytic subunit 1)
